# monoacylglycerol catabolic process

Organism: Arabidopsis thaliana
Source: Gene Ontology annotations
Aspect: biological process
Evidence codes: IBA biological aspect of ancestor; IDA direct assay

The chemical reactions and pathways resulting in the breakdown of monoacylglycerol, any ester of glycerol in which any one of its hydroxyl groups has been acylated with a fatty acid, the other being non-esterified.

Genes annotated directly (1):
- DSEL (alpha/beta-Hydrolases superfamily protein): acts upstream of or within, IDA PMID:21477884 | involved in, IBA

Identifier: GO:0052651
Synonyms: monoacylglycerol breakdown; monoacylglycerol catabolism; monoacylglycerol degradation
Parent terms: is a monoacylglycerol metabolic process; is a acylglycerol catabolic process
